Compound: PD075814
Species: Homo sapiens
Database: Probes & Drugs

Targets (10):
- AHR (aryl hydrocarbon receptor): cellular pActivity 6.31
- SLC6A2 (solute carrier family 6 member 2): cellular pActivity 4.53
- FYN (FYN proto-oncogene, Src family tyrosine kinase): cellular pActivity 4.6
- ADORA3 (adenosine A3 receptor): cellular pActivity 5.38
- FFP: biochemical pActivity 4.3
- LCK (LCK proto-oncogene, Src family tyrosine kinase): cellular pActivity 4.26
- CYP1A2 (cytochrome P450 family 1 subfamily A member 2): cellular pActivity 6.52
- ALDH1A1 (aldehyde dehydrogenase 1 family member A1): biochemical pActivity 4.4
- MAPT (microtubule associated protein tau): biochemical pActivity 4.68
- ACHE (acetylcholinesterase (Yt blood group)): cellular pActivity 4.64
